miRNA-mediated gene silencing by mRNA destabilization
Rattus norvegicus, Gene Ontology annotations

An RNA interference pathway in which microRNAs (miRNAs) direct the cleavage of target mRNAs. Once incorporated into a RNA-induced silencing complex (RISC), a miRNA base pairing with near-perfect complementarity to the target mRNA will typically direct targeted endonucleolytic cleavage of the mRNA. Many plant miRNAs downregulate gene expression through this mechanism.

Identifier: GO:0035279
Synonyms: gene silencing by miRNA, mRNA cleavage; miRNA-mediated gene silencing, mRNA cleavage; mRNA cleavage involved in gene silencing by microRNA; mRNA cleavage involved in gene silencing by miRNA; mRNA destabilization-mediated gene silencing by miRNA
Parent terms: is a miRNA-mediated post-transcriptional gene silencing; is a mRNA destabilization
Aspect: biological process
Evidence codes: IDA direct assay; IEA electronic annotation; ISO sequence orthology; ISS sequence or structural similarity

Genes annotated directly (6):
- Ago2 (argonaute RISC catalytic component 2): involved in, ISS; IEA; ISO
- Ago3 (argonaute RISC catalytic component 3): involved in, IEA
- Cnot6 (CCR4-NOT transcription complex, subunit 6): involved in, ISS; ISO
- Mir350 (microRNA 350): involved in, IDA (has input Spry2; occurs in hepatic stellate cell) PMID:32949431
- Mir350-2 (microRNA mir-350-2): involved in, IDA (has input Spry2; occurs in hepatic stellate cell) PMID:32949431
- Mov10 (Mov10 RNA helicase): involved in, IEA; ISO

Genes annotated directly: involved in, ISO (87):
Cnot7, Cnot8, Mir1, Mir100, Mir106a, Mir106b, Mir125a, Mir125b1, Mir125b2, Mir128-1, Mir128-2, Mir130a, Mir130b, Mir133a1, Mir135b, Mir137, Mir140, Mir142, Mir145, Mir146a, Mir151, Mir17, Mir181a-1, Mir181a2, Mir181b1,
Mir181b2, Mir181c, Mir181d, Mir185, Mir18a, Mir190b, Mir191, Mir192, Mir193a, Mir195, Mir19a, Mir19b1, Mir19b2, Mir1a-1, Mir200b, Mir200c, Mir204, Mir206, Mir20a, Mir20b, Mir210, Mir211, Mir212, Mir214, Mir223,
Mir23a, Mir24-1, Mir24-2, Mir26b, Mir27a, Mir27b, Mir29b-3, Mir29b1, Mir29b2, Mir30b, Mir320a, Mir322, Mir322-2, Mir326, Mir337, Mir340, Mir340-2, Mir342, Mir34b, Mir3582, Mir365b, Mir423, Mir497, Mir544, Mir665,
Mir708, Mir9-1, Mir9-2, Mir9-3, Mir93, Mir96, Mir98, Mirlet7a-2, Mirlet7a1, Mirlet7b, Mirlet7c-1, Mirlet7c-2

Genes annotated directly: acts upstream of or within, ISO (4):
Mir196a1, Mir196a2, Mir196b, Mir196b-2

Shown not to apply (3):
- Ago1 (argonaute RISC component 1): involved in, ISO
- Ago3 : involved in, ISO
- Ago4 (argonaute RISC component 4): involved in, ISO
